Gene set: Memory T cell:Liver
Species: Homo sapiens
Database: Enrichr library CellMarker Augmented 2021
Set type: marker genes of a cell type
Resource: http://biocc.hrbmu.edu.cn/CellMarker/

Genes (97):
- RHOH (ras homolog family member H)
- PYHIN1 (pyrin and HIN domain family member 1)
- SASH3 (SAM and SH3 domain containing 3)
- SLA2 (Src like adaptor 2)
- ARHGAP9 (Rho GTPase activating protein 9)
- LCP2 (lymphocyte cytosolic protein 2)
- ZAP70 (zeta chain of T cell receptor associated protein kinase 70)
- THEMIS (thymocyte selection associated)
- SLA (Src like adaptor)
- LTB (lymphotoxin beta)
- GIMAP1 (GTPase, IMAP family member 1)
- ITK (IL2 inducible T cell kinase)
- GIMAP5 (GTPase, IMAP family member 5)
- CTSW (cathepsin W)
- SLAMF1 (signaling lymphocytic activation molecule family member 1)
- CYTIP (cytohesin 1 interacting protein)
- CD40LG (CD40 ligand)
- SLAMF6 (SLAM family member 6)
- GIMAP7 (GTPase, IMAP family member 7)
- ARHGAP30 (Rho GTPase activating protein 30)
- GNLY (granulysin)
- TRAT1 (T cell receptor associated transmembrane adaptor 1)
- CD8B (CD8 subunit beta)
- P2RY10 (P2Y receptor family member 10)
- TRGV10 (T cell receptor gamma variable 10 (non-functional))
- GZMA (granzyme A)
- IKZF1 (IKAROS family zinc finger 1)
- BIN2 (bridging integrator 2)
- ICOS (inducible T cell costimulator)
- GZMK (granzyme K)
- TRBC2 (T cell receptor beta constant 2)
- GRAP2 (GRB2 related adaptor protein 2)
- CD6 (CD6 molecule)
- CD3E (CD3 epsilon subunit of T-cell receptor complex)
- CD52 (CD52 molecule)
- IL16 (interleukin 16)
- CD28 (CD28 molecule)
- IL2RG (interleukin 2 receptor subunit gamma)
- SIRPG (signal regulatory protein gamma)
- TRAV12-2 (T cell receptor alpha variable 12-2)
- PTPRCAP (protein tyrosine phosphatase receptor type C associated protein)
- GPR174 (G protein-coupled receptor 174)
- PRF1 (perforin 1)
- TRBC1 (T cell receptor beta constant 1)
- PTPRC (protein tyrosine phosphatase receptor type C)
- NKG7 (natural killer cell granule protein 7)
- CD48 (CD48 molecule)
- TNFSF8 (TNF superfamily member 8)
- CD5 (CD5 molecule)
- PSTPIP1 (proline-serine-threonine phosphatase interacting protein 1)
- TRAF3IP3 (TRAF3 interacting protein 3)
- ITGAL (integrin subunit alpha L)
- GPR171 (G protein-coupled receptor 171)
- GZMB (granzyme B)
- TRBV2 (T cell receptor beta variable 2)
- TRBV20-1 (T cell receptor beta variable 20-1)
- TRAV12-3 (T cell receptor alpha variable 12-3)
- TRGC2 (T cell receptor gamma constant 2)
- CD96 (CD96 molecule)
- TRAV13-1 (T cell receptor alpha variable 13-1)
- TAGAP (T cell activation RhoGTPase activating protein)
- SIT1 (signaling threshold regulating transmembrane adaptor 1)
- SNX20 (sorting nexin 20)
- SH2D1A (SH2 domain containing 1A)
- TRBV19 (T cell receptor beta variable 19)
- GMFG (glia maturation factor gamma)
- DOK2 (docking protein 2)
- TRBV29-1 (T cell receptor beta variable 29-1)
- CD69 (CD69 molecule)
- GIMAP4 (GTPase, IMAP family member 4)
- CD53 (CD53 molecule)
- MYO1G (myosin IG)
- CD3D (CD3 delta subunit of T-cell receptor complex)
- JAML (junction adhesion molecule like)
- TRAV17 (T cell receptor alpha variable 17)
- CD2 (CD2 molecule)
- GBP5 (guanylate binding protein 5)
- CD3G (CD3 gamma subunit of T-cell receptor complex)
- TRBV5-1 (T cell receptor beta variable 5-1)
- SELL (selectin L)
- TRAC (T cell receptor alpha constant)
- ZNF831 (zinc finger protein 831)
- UBASH3A (ubiquitin associated and SH3 domain containing A)
- NLRC3 (NLR family CARD domain containing 3)
- CST7 (cystatin F)
- KLRB1 (killer cell lectin like receptor B1)
- CXCR3 (C-X-C motif chemokine receptor 3)
- SCML4 (Scm polycomb group protein like 4)
- TRBV7-2 (T cell receptor beta variable 7-2)
- CD247 (CD247 molecule)
- ACAP1 (ArfGAP with coiled-coil, ankyrin repeat and PH domains 1)
- LCK (LCK proto-oncogene, Src family tyrosine kinase)
- TIGIT (T cell immunoreceptor with Ig and ITIM domains)
- GZMH (granzyme H)
- GPR65 (G protein-coupled receptor 65)
- IL18RAP (interleukin 18 receptor accessory protein)
- LY9 (lymphocyte antigen 9)
